Organism: Homo sapiens
Source: Alliance of Genome Resources disease annotations
Evidence codes: IAGP association of genotype and phenotype; IEA electronic annotation; IEP expression pattern

Associated genes (27):
- SLC22A9 (solute carrier family 22 member 9): implicated, IAGP PMID:28218421
- E2F4 (E2F transcription factor 4): implicated, IAGP PMID:28218421
- MLH3 (mutL homolog 3): implicated, IAGP PMID:11586295
- GSTT1 (glutathione S-transferase theta 1): implicated, IAGP PMID:9834266
- PMS2 (PMS1 homolog 2, mismatch repair system component): implicated, IAGP PMID:16472587; IAGP PMID:28218421; IAGP PMID:8072530
- TGFBR1 (transforming growth factor beta receptor 1): implicated, IAGP PMID:17613544
- TCF4 (transcription factor 4): implicated, IAGP PMID:28218421
- GSTM1 (glutathione S-transferase mu 1): implicated, IAGP PMID:9834266
- MSH6 (mutS homolog 6): implicated, IAGP PMID:15571801; IAGP PMID:28218421; IAGP PMID:7604266 | implicated via orthology, IEA based on msh-6 (Cel)
- MLH1 (mutL homolog 1): implicated via orthology, IEA based on MLH1 (Sce), Mlh1 (Mmu) | implicated, IAGP PMID:28218421
- KRAS (KRas proto-oncogene, GTPase): implicated, IAGP PMID:28218421
- SMAD2 (SMAD family member 2): implicated, IAGP PMID:10819637
- CA12 (carbonic anhydrase 12): marker, IEP PMID:17855694
- TAF1B (TATA-box binding protein associated factor, RNA polymerase I subunit B): implicated, IAGP PMID:28218421
- SMAD4 (SMAD family member 4): implicated, IAGP PMID:10819637
- MARCKS (myristoylated alanine rich protein kinase C substrate): implicated, IAGP PMID:28218421
- RNASEL (ribonuclease L): implicated, IAGP PMID:16054567
- MRE11 (MRE11 double strand break repair nuclease): implicated, IAGP PMID:28218421
- ASTE1 (asteroid structure-specific endonuclease 1): implicated, IAGP PMID:28218421
- ACVR2A (activin A receptor type 2A): implicated, IAGP PMID:28218421
- SMAD3 (SMAD family member 3): implicated, IAGP PMID:10819637
- CA9 (carbonic anhydrase 9): marker, IEP PMID:17855694
- RNASET2 (ribonuclease T2): implicated, IAGP PMID:28218421
- PMS1 (PMS1 homolog 1, mismatch repair system component): implicated, IAGP PMID:8072530
- TGFBR2 (transforming growth factor beta receptor 2): implicated, IAGP PMID:28218421
- CA2 (carbonic anhydrase 2): marker, IEP PMID:17855694
- MSH2 (mutS homolog 2): implicated, IAGP PMID:16500024; IAGP PMID:28218421; IAGP PMID:10404063 | implicated via orthology, IEA based on MSH2 (Sce), Msh2 (Mmu)

Further genes annotated to more specific terms (2):
EPCAM, FHIT

Disease: Lynch syndrome
A syndrome that is characterized by an increased risk for colon cancer and cancers of the endometrium, ovary, stomach, small intestine, hepatobiliary tract, urinary tract, brain, and skin and has material basis in mutation of mismatch repair genes that increases the risk of many types of cancers.
Identifier: DOID:3883
Synonyms: APC-mutation negative familial colorectal cancer; familial nonpolyposis colon cancer; hereditary defective mismatch repair syndrome; hereditary non-polyposis colon cancer; hereditary nonpolyposis colon cancer; Hereditary non-polyposis colon cancer syndrome
Parent terms: is a autosomal dominant disease; is a Hereditary Neoplastic Syndromes; is a Colorectal Neoplasms; is a DNA Repair-Deficiency Disorders
Child terms with annotated genes: hereditary nonpolyposis colorectal cancer type 8 (2); Lynch syndrome 1 (1); hereditary nonpolyposis colorectal cancer type 5 (1); hereditary nonpolyposis colorectal cancer type 6 (1); hereditary nonpolyposis colorectal cancer type 2 (3); hereditary nonpolyposis colorectal cancer type 4 (1); hereditary nonpolyposis colorectal cancer type 7 (1)
